# granulocyte activation

Organism: Homo sapiens
Source: Harmonizome dataset GO Biological Process Annotations 2023
Set type: biological process
Association: gene-biological process associations from curated gene annotations
Measurement: association by literature curation

The change in morphology and behavior of a granulocyte resulting from exposure to a cytokine, chemokine, cellular ligand, or soluble factor. (Gene Ontology, GO_0036230)

Genes (13):
- PRKCD (protein kinase C delta)
- F2RL1 (F2R like trypsin receptor 1)
- CXCL6 (C-X-C motif chemokine ligand 6)
- IL15 (interleukin 15)
- CAMP (cathelicidin antimicrobial peptide)
- ANXA1 (annexin A1)
- PRG3 (proteoglycan 3, pro eosinophil major basic protein 2)
- PREX1 (phosphatidylinositol-3,4,5-trisphosphate dependent Rac exchange factor 1)
- CXCL8 (C-X-C motif chemokine ligand 8)
- CTSG (cathepsin G)
- CXCR2 (C-X-C motif chemokine receptor 2)
- KMT2E (lysine methyltransferase 2E (inactive))
- CCL5 (C-C motif chemokine ligand 5)

Link: http://amigo.geneontology.org/amigo/term/GO_0036230
